microRNA set: NONMMUG020645
Species: Mus musculus
Database: miEAA, NPInter mature

microRNAs (3):
mmu-miR-1224-5p mmu-miR-6367 mmu-miR-665-3p
